Organism: Aspergillus nidulans FGSC A4
Source: Gene Ontology annotations
Aspect: biological process
Evidence codes: IEA electronic annotation

Genes annotated directly (1):
- pxr1 (telomerase inhibitor/ribosome biogenesis protein PXR1): involved in, IEA

GO term: negative regulation of telomere maintenance via telomerase
Any process that stops, prevents, or reduces the frequency, rate or extent of the addition of telomeric repeats by telomerase.
Identifier: GO:0032211
Synonyms: down regulation of telomere maintenance via telomerase activity; down-regulation of telomere maintenance via telomerase activity; downregulation of telomere maintenance via telomerase activity
Parent terms: is a regulation of telomere maintenance via telomerase; is a negative regulation of telomere maintenance via telomere lengthening; is a negative regulation of DNA biosynthetic process
Regulates: negatively regulates telomere maintenance via telomerase
